HOXC4 (homeobox C4)
Homo sapiens, ChEA3, ARCHS4 co-expression library

Content: the 300 genes whose expression follows the factor's most closely across public RNA-seq samples

Co-expressed genes (300):
HOXC6, HOXB9, HOXB8, HOXD10, ZNF703, HOXB5, HOXD13, HOXB6, HOXB3, HOXC5, HOXC9, HOXA4, MAZ, FOXC1, MTA1, HOXD11, HOXA5, IRS4, ZNF598, HOXD9, ZNF503, HOXD3, HOXC10, HOXC11, HOXA11,
HOXD4, ZNF768, HNRNPUL1, SENP3, PRRC2A, U2AF2, CSNK1E, SAMD11, EEF2, LMNB2, CDK16, HNRNPL, UBE2M, FBXL19, CARM1, SF3A2, ISL2, RNF40, KDM5C, RPS2, PRRC2B, HOXA10, TBX1, MNX1, SMC1A,
TMEM132E, MYBBP1A, SSRP1, PRPF19, PTMS, MBD3, CENPB, SMARCA4, ANKRD52, PES1, PAX2, HMX1, PKN3, ILF3, RPS4X, WIZ, INO80E, UBA1, SETD1A, CDKN2A, CDH24, AMOT, SRCAP, ZNF664, EIF4G1,
PRPF8, GTF3C1, HCFC1, YBX1, UBE2S, DDX54, HNRNPAB, FBRSL1, RAC3, STRN4, INCENP, TOMM20, CDT1, DAZAP1, ZNF512B, POLE, DDX11, FKBP4, IRAK1, ATAD3A, E2F1, PRKCSH, AKT1S1, ERF, RPL4,
TRIM28, GOLGA2P7, HES4, SF3A1, ATF4, RNF187, MYBL2, PELP1, IQGAP3, SCAF1, CHCHD10, RAI1, FBRS, CHERP, HOXB4, HDGF, DUS1L, KHSRP, ARHGDIA, FOXM1, TNPO2, IRF2BP1, SNAPC4, TFAP2A, SLC25A10,
HOXA3, TAOK2, PIP5K1A, CAPN15, SERBP1, ENTR1, H2AX, LRP3, MDC1, UBQLN4, B4GALT2, KCTD15, SMG5, ZNF282, VARS1, SCRIB, ATN1, SRRM2, EIF5A, CDC25A, FUS, UBALD1, GANAB, KPNB1, GCN1,
BAG6, CLUH, WDR5, BRD2, GSK3A, RPS17, SNRPA, SZRD1, UBA2, TICRR, CTDNEP1, PRR12, RANGAP1, ACIN1, ALYREF, SNRNP70, FKBP10, INPPL1, H1-10, INTS1, SRRT, RPL27, RAD23B, MLLT1, CHD3,
BCOR, SF1, RECQL4, POM121, CAD, LARP1, TAF15, NELFB, ARHGAP39, UBTF, KMT2B, PABPN1, RPL23AP42, PPP5C, TCF3, THOP1, PARP1, HOXC13, PRCC, NT5DC2, SLC7A1, LRRC59, CNOT3, SBF1, KIF7,
ATXN2L, PSMD3, TMEM259, ZMYND19, EMD, SPEN, ENTREP3, RCC1, NLGN2, ZNF777, NAA10, HUWE1, SMO, TCOF1, DHFR, AKT2, AKT1, NOC2L, NACC1, NCAPD2, CHD4, HOXC8, UBAP2L, BTBD2, MTA2,
MAST2, UPF1, KDELR1, ESPL1, AP3D1, SMARCD1, NRARP, LZTS2, KMT2D, SYMPK, PCBP2, FBL, RPS2P5, RPL7A, SH3GL1, RBM42, SLC4A2, TELO2, PIK3R2, LMNB1, POLR2A, ANP32A, NEURL4, HOXA9, RPS8,
KHDRBS1, CPSF7, LONP1, TFDP1, TRRAP, TRAP1, PA2G4, ZNF711, DVL1, HDLBP, DVL3, PTOV1, MRPL12, CSNK1G2, KLHL15, PTPA, CHAF1A, SAMD4B, TRIP6, PGAM5, NSD2, ZNF629, RAVER1, PAK4, HOXA1,
SOX12, KIFC1, PHB2, SCARF2, RRP1B, HNRNPU, DHX37, SFPQ, SLC2A4RG, TSSK5P, SYDE1, B4GALNT4, REPIN1, ZDHHC8, SIX1, ZNF358, JPT2, SF3B2, TRAF7, RPL29, SAPCD2, PPP1R14B, SMARCB1, TWIST1, YKT6
